# SPIB (Spi-B transcription factor)

Organism: Homo sapiens
Source: ChEA3 tissue library, all tissues
Content: genes co-expressed with the factor in samples of this tissue

Co-expressed genes (300):
CD79A, FCRLA, IGLV7-46, P2RX5, TLR7, CLEC17A, FCRL2, CTD-2545M3.6, TLR10, IGHJ3P, TNFRSF13C, MS4A1, CTD-2105E13.6, PAX5, NAPSB, CD180, NIBAN3, CD19, HLA-DOB, FCMR, CD22, BLK, IGHM, IGHV3-15, CD74,
MAP3K14, CYB561A3, SIPA1, FCER2, IRF8, HLA-DOA, HVCN1, CD79B, IKZF3, CD72, MAP4K1, PRR7, CD37, BCAS4, RP11-330H6.5, C5AR2, POLD4, PTPN6, ALOX5, RASGRP3, HLA-DQB1, CR2, ICOSLG, CIITA, HLA-DQA1,
TBC1D10C, ARHGAP17, GRAP, BLNK, DOK3, HLA-DRB1, SAG, IRF7, RP11-307A17.2, MEF2B, IL21R, NUGGC, LIMD2, IRAG2, TSLIG3C, TERB1, SNX29P2, HERC2P8, AICDA, ACAP1, FGD2, HERC2P5, C15orf40, ZC3H12D, SETP21,
TLR9, PTPRCAP, TMEM102, C2orf92, RPS6KA5, SP140, ORAI2, ZBTB8B, IGLC3, TCF23, MPLKIP, LA16C-13E4.3, PEX26, TRIM73, TFEB, ZNF668, PCSK7, HLA-DMA, RGS13, C16orf86, FCRL1, NCF1C, SIGLEC10, SNX25P1, TNFRSF13B,
SYTL1, SPATA2L, FNBP1, SCIMP, PSD4, ZBTB25, NHLRC1, PANK2, FCRL5, LRRC57, SLC35E3, KLHL33, ZNF556, CA5A, CCDC69, NCF1, HLA-DRB2, CLECL1, ZNF793, GNG7, C4orf36, XXBAC-BPG246D15.9, SASH3, NFKBID, CD1C,
C2orf81, SYVN1, CNR2, LY9, WNT10A, POU2AF1, IL12RB1, PLEKHA2, FAM221A, RUBCNL, TBC1D27P, AP4S1, HINFP, SYK, LSP1, SP100, CATSPERG, MOB3A, PRR19, CORO1A, CTC-539A10.7, CICP27, PIK3R6, HLA-DPB1, HSPB9,
LILRA4, GEMIN6, GABPB2, REL, KPNA5, CYSLTR1, TCAF2, P2RX5-TAX1BP3, RILPL2, CARD11, TBC1D8B, SLC9A4, SP110, TFAP4, LAPTM5, DOCK8-AS1, MANSC1, OPA3, WDFY4, CXCR5, ZNF101, HLA-DRB3, PRR23C, ZNF506, ZNF26,
GTF2IRD2, IKBKE, MYO1G, RP11-286N22.8, RP5-1000K24.2, ENTPD1, USHBP1, KB-1980E6.2, HLA-DMB, RNF135, CCL16, RINL, VPREB3, SCLY, ANGPTL6, SH2D6, SEPTIN6, ZNF8, ZKSCAN3, PLD4, ZBTB8A, GATD1, NICN1, HLA-DRB4, RP11-159H22.1,
HMX2, LRCH3, AP1M1, FAAP24, AC000367.1, MR1, CYBC1, TRPM5, CSK, CD53, PLAC8, LGALS9, TRIM22, CCDC88B, CHRNB4, MPV17L, F2RL3, TSLIG1, CCDC122, BANK1, MORN3, HRH4, EBI3, FAM43A, AVIL,
CHST12, TMC6, MTFMT, OR2I1, RAC2, XKR4, MOGAT3, CCNL2P1, INPP5B, CTD-2521M24.4, SYNE3, IL17REL, ZNF527, APOBEC3D, RP11-32B5.1, HMX3, ZNF713, SWSAP1, RHOH, ACBD7, AFMID, DEPDC5, CFAP97D1, C8orf34, ATP2A3,
CCDC13, ZNF169, SLC25A45, RPL23P2, EBPL, AL365273.1, RHBDF2, RP11-153I24.5, BNIP3P41, SIRT7, MGC2752, OR7E94P, IFNLR1, CD226, DAPK2, OPRD1, OR2A42, PGPEP1, NEK8, SNX29, GCSAM, SLC25A16, P2RY10, ZNF431, CMB9-22P13.1,
CD70, LY6G5B, STAP1, PKD1L2, ZNF100, KCTD19, PCDHA4, BEST4, RAD51D, CRYBB2P1, FBXL18, CTB-167G5.6, TMEM213, RP1-274L7.4, FUT2, TRIM14, ZNF785, EZH1, XKR9, TCTN1, PIF1, OR7D2, PIK3CD, ZBTB32, GGA2
